abnormal hair shaft morphology
Mus musculus (genes given as human orthologs), Harmonizome dataset MPO Gene-Phenotype Associations

any structural anomaly of the cuticle, cortex and/or medulla of a hair (Mammalian Phenotype Ontology, MP_0003809)

Link: http://www.informatics.jax.org/searches/Phat.cgi?id=MP:0003809
Set type: phenotype
Association: gene-phenotype associations from phenotyping studies of knockout mice
Measurement: association by various assays depending on phenotype

Genes (59):
ARCN1, TP63, AHR, TMEM79, DNASE1L2, KRT25, KRT17, ATP7A, CD109, HR, SOAT1, LYST, SHH, BCAT2, SPINK5, SCD, CDSN, MITF, KRT75, KRT27, FGF10, ST14, EGFR, SLC24A5, FOXE1,
PMEL, TGFA, EDA, TGM3, ACP2, SLC30A4, ZDHHC21, FOXN1, DSG4, C8orf44-SGK3, DSG3, CTSV, GATA3, PRSS8, FOXQ1, KRT71, SP6, PKP3, RASSF9, CUX1, ZDHHC13, TTC7A, FLG, SOX21, ETS2,
LIPH, KSR1, CDC42, OVOL1, AARS1, NSDHL, SHARPIN, PPP1R13L, ERCC2
